# abolished homoserine O-acetyltransferase activity

Organism: Schizosaccharomyces pombe
Source: PomBase single-locus phenotype annotations

A molecular function phenotype in which homoserine O-acetyltransferase activity is absent.

Genes whose perturbation gives this phenotype (1):
- met6 (homoserine O-acetyltransferase Met6): met6-S163A (amino_acid_mutation, Not assayed or wild type, Enzyme assay data) PMID:16216079; met6-H432A (amino_acid_mutation, Not assayed or wild type, Enzyme assay data) PMID:16216079; met6-D403N (amino_acid_mutation, Not assayed or wild type, Enzyme assay data) PMID:16216079

Identifier: FYPO:0007130
Synonyms: homoserine O-acetyltransferase activity abolished
Parent terms: is a abolished catalytic activity; is a abnormal homoserine O-acetyltransferase activity
